# dehydroascorbic acid transmembrane transporter activity

Organism: Homo sapiens
Source: Gene Ontology annotations
Aspect: molecular function
Evidence codes: EXP inferred from experiment; IDA direct assay; IEA electronic annotation; IMP mutant phenotype; ISS sequence or structural similarity

Enables the transfer of dehydroascorbate, 5-(1,2-dihydroxyethyl)furan-2,3,4(5H)-trione, from one side of a membrane to the other.

Genes annotated directly (8):
- SLC2A1 (solute carrier family 2 member 1): enables, EXP PMID:10862609; EXP PMID:9228080; IEA
- SLC2A6 (solute carrier family 2 member 6): enables, ISS
- SLC2A14 (solute carrier family 2 member 14): enables, IDA PMID:28971850; IEA
- SLC2A10 (solute carrier family 2 member 10): enables, IDA (has target start location external side of plasma membrane; has target end location cytoplasmic side of plasma membrane) PMID:27153185
- SLC2A2 (solute carrier family 2 member 2): enables, IDA PMID:23396969; IEA
- SLC2A8 (solute carrier family 2 member 8): enables, ISS; IEA
- SLC23A1 (solute carrier family 23 member 1): enables, IMP PMID:18247577
- SLC2A3 (solute carrier family 2 member 3): enables, EXP PMID:10862609; EXP PMID:9228080; IEA

Identifier: GO:0033300
Synonyms: dehydroascorbate transporter activity
Parent terms: is a vitamin transmembrane transporter activity
